MAP4K1 (Homo sapiens): relations recorded in MSigDB transcription factor motif sets

MAP4K1 has its expression controlled by E2F1; ELF2; ELK1; ETS1; ETS2; NRF1; TFDP1.